Gene list: Chronic Glomerulonephritis
Species: Homo sapiens
Database: Harmonizome dataset DisGeNET Gene-Disease Associations
Description: disease cluster belonging to disease group renal (Genetic Association Database)
Link: https://www.disgenet.org/browser/0/1/0/C0152451
Set type: disease
Association: gene-disease associations curated from genetic association studies
Measurement: genetic association by data aggregation from genome-wide association and other genetic association studies

Genes (37):
HILPDA RUNX1 ALB IFI27 ACE AGTR1 THEMIS2 PRKAR1A TOP2A GLA SLC8A1 TNF AGT CYBA EDN1 TLR3 CCN2 ADRB2 CFH CYP11B2 IL6 RXRA PON2 BRD2 VEGFA
ADM HIF1A CCL2 IL18 GADD45G CNDP1 HSPA4 GSTM1 MYH9 CD274 FABP1 C6
